Organism: Homo sapiens
Source: Enrichr library Virus-Host PPI P-HIPSTer 2020
Set type: human proteins that interact, or are predicted to interact, with a virus or viral protein
Resource: http://phipster.org/

Genes (35):
APP ARHGEF4 ARRB2 ATP1B1 B2M BAG3 BRCA1 CD8A CSNK2A1 DUT EGFR ELAVL1 EP300 ERVK-9 FN1 GRB2 ITGA4 KIR3DS1 LILRB1 LILRB2 NPM1 PFAS PSMD4 RAD23B SIRT1
SQSTM1 SRC STAT1 STAT3 SUMO1 SUMO2 TP53 TUBB VCAM1 VCP

Gene list: Human adenovirus 1 E4 ORF1
